Organism: Caenorhabditis elegans
Source: Alliance of Genome Resources disease annotations
Evidence codes: IEA electronic annotation

Associated genes (6):
- srp-8 (Serpin domain-containing protein): implicated via orthology, IEA based on SERPINA3 (Hsa)
- src-1 (Tyrosine protein-kinase src-1): implicated via orthology, IEA based on HCK (Hsa), LYN (Hsa)
- skpo-1 (Peroxidase skpo-1): implicated via orthology, IEA based on MPO (Hsa)
- skpo-2 (peroxidase): implicated via orthology, IEA based on MPO (Hsa)
- mlt-7 (Peroxidase mlt-7 light chain): implicated via orthology, IEA based on MPO (Hsa)
- src-2 (Tyrosine protein-kinase src-2): implicated via orthology, IEA based on HCK (Hsa), LYN (Hsa)

Further genes annotated to more specific terms (73):
- pgp-12 (P-GlycoProtein related)
- F02D8.4 (Peptidase M14 domain-containing protein)
- pgp-3 (Multidrug resistance protein pgp-3)
- zmp-5 (Peptidase metallopeptidase domain-containing protein)
- scav-2 (SCAVenger receptor (CD36 family) related)
- chil-23 (GH18 domain-containing protein)
- sta-1 (Signal transducer and activator of transcription 1)
- C28G1.6 (RING-type domain-containing protein)
- pgp-1 (Multidrug resistance protein pgp-1)
- sod-1 (Superoxide dismutase)
- scav-3 (Sensory neuron membrane protein 2)
- chil-11 (GH18 domain-containing protein)
- rcs-1 (RING-type domain-containing protein)
- chil-18 (GH18 domain-containing protein)
- chil-8 (GH18 domain-containing protein)
- K03B8.6 (uncharacterized protein)
- W01C8.5 (DM13 domain-containing protein)
- zmp-6 (Peptidase metallopeptidase domain-containing protein)
- acn-1 (Inactive angiotensin-converting enzyme-related protein)
- cri-2 (Putative metalloproteinase inhibitor tag-225)
- ver-1 (Protein ver-1)
- let-756 (Protein let-756)
- B0205.4 (L-Fucosyltransferase)
- ptpn-22 (Protein-tyrosine-phosphatase)
- srp-6 (Serpin domain-containing protein)
- pgp-7 (P-GlycoProtein related)
- ZK1240.9 (RING-type domain-containing protein)
- scav-5 (SCAVenger receptor (CD36 family) related)
- mec-6 (Mechanosensory abnormality protein 6)
- ZK1240.3 (RING-type domain-containing protein)
- pgp-14 (P-glycoprotein 14)
- ctl-1 (Catalase-2)
- poml-4 (Arylesterase)
- poml-2 (Arylesterase)
- ctl-3 (Catalase)
- sod-5 (Superoxide dismutase)
- chil-13 (GH18 domain-containing protein)
- chil-24 (GH18 domain-containing protein)
- smf-2 (NRAMP-like transporter smf-2)
- ZK1240.1 (RING-type domain-containing protein)
- chil-15 (GH18 domain-containing protein)
- chil-2 (GH18 domain-containing protein)
- ZK1240.2 (RING-type domain-containing protein)
- cht-1 (putative endochitinase)
- pgp-4 (P-GlycoProtein related)
- ver-3 (Tyrosine-protein kinase receptor ver-3)
- poml-3 (SMP-30/Gluconolactonase/LRE-like region domain-containing protein)
- smf-1 (NRAMP-like transporter smf-1)
- T06A4.1 (Peptidase M14 domain-containing protein;Zinc carboxypeptidase A 1)
- daf-12 (Nuclear hormone receptor HR3;Nuclear hormone receptor family member daf-12)
- C27B7.7 (Ig-like and fibronectin type-III domain-containing protein C27B7.7)
- scav-1 (SCAVenger receptor (CD36 family) related)
- scav-6 (SCAVenger receptor (CD36 family) related)
- pgp-6 (P-GlycoProtein related)
- hmg-1.2 (High mobility group protein 1.2)
- hsp-1 (Heat shock protein hsp-1)
- pgp-9 (P-GlycoProtein related)
- chil-17 (GH18 domain-containing protein)
- scav-4 (SCAVenger receptor (CD36 family) related)
- ctl-2 (Peroxisomal catalase 1)
- srp-7 (Serpin domain-containing protein)
- pgp-2 (ABC-type xenobiotic transporter)
- nhr-48 (Nuclear hormone receptor family member nhr-48;Nuclear receptor domain-containing protein)
- smf-3 (NRAMP-like transporter smf-3)
- seb-3 (G_PROTEIN_RECEP_F2_4 domain-containing protein)
- mxl-2 (Max-like protein homolog 2)
- F43C11.8 (RING-type domain-containing protein)
- pgp-5 (P-GlycoProtein related)
- ver-4 (Tyrosine-protein kinase receptor ver-4)
- pgp-8 (P-GlycoProtein related)
- dhcr-7 (7-dehydrocholesterol reductase)
- F26E4.7 (FAS1 domain-containing protein)
- srp-2 (Serpin domain-containing protein)

Disease: vasculitis
A vascular disease that is characterized by inflammation of the blood vessels.
Identifier: DOID:865
Synonyms: Angiitides; Angiitis; Vasculitides
Parent terms: is a vascular disease
Child terms with annotated genes: Cogan syndrome (2); thromboangiitis obliterans (1); Behcet's disease (36); Kawasaki disease (7); central nervous system vasculitis (13); Arteritis (16); Systemic Vasculitis (9); hypersensitivity vasculitis (16)
